Organism: Homo sapiens
Source: ChEA3 tissue library, colon
Content: genes co-expressed with the factor in samples of this tissue

Co-expressed genes (300):
POLR2I, PIN1, RP11-196G11.1, ABCC11, PSMD10, CDPF1, TBC1D31, HAUS7, GTF2E1, SLC29A3, PEX14, GARIN5A, PPP1R7, OTUB1, NELFE, FSAF1, BOLA3, NOL7, EXOSC3, GTF3C5, RP11-77K12.1, MRFAP1L1, BLOC1S4, CAAP1, SNAPC2,
SPRTN, DR1, RBX1, CTC-487M23.8, DMAC1, DCAKD, ZNF691, DTNBP1, EMC4, MRPL43, CHMP6, ATP5MJ, DDX20, PEX16, EIF2B1, FARS2, CCDC159, GATB, ECD, RP11-561C5.4, NDUFC2-KCTD14, GSS, DDX49, NDUFA7, COA4,
SDAD1, C19orf53, TMEM187, BRME1, ATF1, COMMD7, PRSS3, RETREG3, SPA17, ORC3, PCTP, RPP25L, OGFOD1, POMK, AIFM2, ANAPC10, ADRM1, PIGF, NPHP3-ACAD11, NDUFB6, MFSD8, ZNF576, AUP1, TMEM69, COPE,
ATP6AP1, OXNAD1, BFAR, ZNF226, DAD1, RP11-371E8.4, ETFRF1, OSGIN1, INTS4, CENPM, OSGEPL1, ABHD13, ATAT1, ABHD14B, STX5, MARCHF3, ADGRF3, NDUFA12, MIF4GD, RP11-977G19.10, SH3BGRL3, CAMTA1, METAP1, ZNF687, ISCA1,
TMSB4XP4, TRIP4, IQSEC2, SBDSP1, C14orf119, RP11-20I23.3, LRRC24, COPS5, WASH3P, BORCS8-MEF2B, F8A3, CPSF4, ATP5PF, ERCC8, KGD4, MPV17, AC241585.1, RNF5, GOLGA7, PDCL3, SNRNP40, ARL6IP6, ZBTB45, NABP2, RNF25,
MTLN, TSLIG1, SRPRB, KXD1, CDADC1, CWC22, MRPL34, RP11-849H4.2, POLE2, SNX8, AK8, SLC25A15, PTPDC1, MRPL36, NAA16, GALT, C1orf210, AC104532.2, DFFB, RP11-244H3.4, RP11-80H5.5, YIPF2, MORN2, CCL15-CCL14, BRK1,
SOCS4, ATP23, RTRAF, C1orf52, RANBP3, TTLL4, STK16, PSMD4, BABAM1, FPGT, TMEM143, C2orf76, RP11-474G23.1, CHAC2, NDUFA3, TMEM258, ABHD8, UBE2L5, MAT2B, MCEE, REEP4, TTC33, BBS1, SNU13, CISD1,
RP11-26J3.4, TMEM230, UBL4A, PIK3R2, C14orf93, RBIS, ZNF706, DHX16, UQCC5, SYNJ2BP-COX16, RAD51B, UBE2L3, STOML2, H2BC7, PLPP6, PIP4K2C, ZNF346, DHRS4, C10orf95, ZFP64, NAA38, UBE2E2, C1orf74, DCAF6, PBDC1,
FLAD1, DNAJC15, RP4-613B23.5, PMF1-BGLAP, MIX23, COX6C, PIN4, UFM1, NDUFB10, DPY19L2P3, PSMD8, METTL14, RNF146, ZNF606, SIRT7, CCNT2, BTD, NDC1, SAAL1, CH507-9B2.1, SMIM15, ASCC1, PRKAR1B, WDR83OS, SNURF,
JOSD2, NDUFS5, AC011513.3, SOX30, NUDT16L2P, YIPF5, TCHP, ATP5MF, STX8, SARNP, TIMM9, OST4, UBQLN4, RSBN1L, MRPL44, DNAJC17, TMED5, FLYWCH2, LAMTOR1, NRF1, DYNLT2, RP11-1134I14.2, AL358852.1, ZNHIT6, DUS4L,
FKBP2, NDUFB11, MCTS1, COA5, LYPLA2, ZNF507, RPH3AL, PLPBP, TOP3A, DYNLRB1, DDX12P, ZNF282, CHCHD5, XRCC1, TIGAR, RP5-874C20.8, C12orf43, TMLHE, RP11-79P5.10, HIKESHI, ACP1, DNAJC19, JSRP1, TENT2, HDAC2,
ZNF767P, PAM16, LGALS3, LONRF3, TMEM134, RPA3, MRPL46, SQOR, SUPT3H, FOLR2, RIT1, OGDH, TIMM8A, TMEM70, H3C8, H2BC18, COX6B1, SFXN5, MTG1, CDK2AP2, STAM2, ZFR, SPATA2L, TMEM183A, KRT8

Transcription factor: ZNF232 (zinc finger protein 232)
